ZBTB7A (part 1 of 4)
Homo sapiens, Harmonizome dataset ENCODE Transcription Factor Targets

zinc finger and BTB domain containing 7A.  (NCBI Entrez Gene Database, 51341)

Link: http://www.ncbi.nlm.nih.gov/gene/51341
Set type: transcription factor
Association: target gene-transcription factor associations by binding of transcription factor near transcription start site of gene
Measurement: transcription factor DNA-binding by ChIP-seq

Genes (10898):
A4GALT, AAAS, AACS, AADAT, AAGAB, AAK1, AAMDC, AAMP, AANAT, AAR2, AARD, AARS1, AARS2, AARSD1, AASDH, AASDHPPT, AASS, AATF, ABAT, ABCA1, ABCA15P, ABCA17P, ABCA2, ABCA3, ABCA5,
ABCA7, ABCB10, ABCB4, ABCB6, ABCB8, ABCB9, ABCC1, ABCC10, ABCC13, ABCC3, ABCC4, ABCC5, ABCD1, ABCD3, ABCD4, ABCF2, ABCF3, ABCG2, ABCG4, ABCG5, ABCG8, ABHD1, ABHD11, ABHD12, ABHD13,
ABHD14A, ABHD14A-ACY1, ABHD14B, ABHD15, ABHD17A, ABHD17B, ABHD17C, ABHD18, ABHD2, ABHD3, ABHD4, ABHD5, ABHD6, ABHD8, ABI1, ABI2, ABITRAM, ABL1, ABL2, ABLIM2, ABLIM3, ABO, ABRACL, ABRAXAS1, ABRAXAS2,
ABT1, ABTB1, ABTB2, ABTB3, ACAA1, ACAA2, ACACA, ACAD10, ACAD8, ACADL, ACADM, ACADS, ACADSB, ACADVL, ACAP2, ACAP3, ACAT1, ACAT2, ACBD3, ACBD4, ACBD5, ACBD6, ACBD7, ACCS, ACD,
ACE, ACER2, ACER3, ACHE, ACIN1, ACKR1, ACLY, ACO1, ACOT1, ACOT11, ACOT13, ACOT4, ACOT7, ACOT8, ACOT9, ACOX1, ACOXL, ACP1, ACP2, ACP4, ACP5, ACP6, ACSF2, ACSF3, ACSL1,
ACSL3, ACSL4, ACSL6, ACSS1, ACSS2, ACTA2, ACTB, ACTC1, ACTG1, ACTL10, ACTL6A, ACTL6B, ACTL9, ACTMAP, ACTN1, ACTN2, ACTN3, ACTN4, ACTR10, ACTR1A, ACTR1B, ACTR2, ACTR3, ACTR3B, ACTR3C,
ACTR5, ACTR6, ACTR8, ACTRT3, ACVR1, ACVR1B, ACVR1C, ACVR2A, ACVR2B, ACVRL1, ACY1, ACY3, ACYP1, ACYP2, ADA, ADAM10, ADAM11, ADAM15, ADAM17, ADAM19, ADAM22, ADAM33, ADAM3A, ADAM8, ADAM9,
ADAMTS1, ADAMTS10, ADAMTS14, ADAMTS15, ADAMTS17, ADAMTS2, ADAMTS3, ADAMTS4, ADAMTS5, ADAMTS7, ADAMTS8, ADAMTS9-AS2, ADAMTSL3, ADAMTSL4, ADAMTSL5, ADAP1, ADAP2, ADAR, ADARB1, ADAT2, ADAT3, ADCK1, ADCK2, ADCK5, ADCY1,
ADCY3, ADCY5, ADCY6, ADCY9, ADCYAP1R1, ADD1, ADD2, ADD3, ADGRA1, ADGRA2, ADGRA3, ADGRB2, ADGRB3, ADGRD1, ADGRD2, ADGRE2, ADGRE5, ADGRF3, ADGRG1, ADGRG3, ADGRG6, ADGRL1, ADGRL2, ADH5, ADHFE1,
ADI1, ADIPOR1, ADIPOR2, ADISSP, ADK, ADM, ADM2, ADM5, ADNP, ADNP2, ADO, ADORA1, ADORA2A-AS1, ADORA2B, ADPGK, ADPRM, ADPRS, ADRA1B, ADRA1D, ADRA2A, ADRA2B, ADRA2C, ADRB1, ADRB2, ADRM1,
ADSL, ADSS1, ADSS2, AEBP1, AEBP2, AEN, AFAP1, AFAP1L1, AFAP1L2, AFDN, AFDN-DT, AFF1, AFF4, AFG1L, AFG2A, AFG2B, AFG3L1P, AFG3L2, AFMID, AFTPH, AGA, AGAP1, AGAP11, AGAP3, AGBL2,
AGBL3, AGBL5, AGER, AGFG1, AGFG2, AGGF1, AGK, AGL, AGMAT, AGO1, AGO2, AGO3, AGO4, AGPAT1, AGPAT2, AGPAT3, AGPAT4, AGPAT5, AGPS, AGRN, AGT, AGTPBP1, AGTR1, AGTRAP, AGXT,
AHCTF1, AHCY, AHCYL1, AHCYL2, AHDC1, AHI1, AHI1-DT, AHNAK, AHNAK2, AHR, AHSA2P, AHSG, AHSP, AIDA, AIF1L, AIFM1, AIFM2, AIFM3, AIG1, AIMP1, AIMP2, AIP, AIRIM, AJM1, AJUBA,
AK1, AK2, AK3, AK4, AK5, AK7, AK8, AKAP1, AKAP10, AKAP11, AKAP12, AKAP13, AKAP17A, AKAP5, AKAP7, AKAP8, AKAP8L, AKAP9, AKIP1, AKIRIN1, AKIRIN2, AKR1A1, AKR1B1, AKR1B15, AKR1E2,
AKR7A2, AKT1, AKT1S1, AKT2, AKTIP, ALAD, ALAS1, ALCAM, ALDH16A1, ALDH18A1, ALDH1A2, ALDH1B1, ALDH1L1, ALDH1L2, ALDH2, ALDH3A1, ALDH3A2, ALDH3B1, ALDH4A1, ALDH5A1, ALDH6A1, ALDH7A1, ALDH9A1, ALDOA, ALDOC,
ALG1, ALG10, ALG11, ALG12, ALG13, ALG14, ALG2, ALG3, ALG5, ALG6, ALG8, ALG9, ALK, ALKAL1, ALKAL2, ALKBH2, ALKBH3, ALKBH4, ALKBH5, ALKBH6, ALKBH7, ALKBH8, ALMS1, ALOX12P2, ALOX5,
ALOXE3, ALPL, ALS2, ALS2CL, ALX4, ALYREF, AMACR, AMBP, AMD1, AMDHD1, AMDHD2, AMER1, AMER2, AMER3, AMFR, AMH, AMHR2, AMIGO1, AMIGO2, AMMECR1L, AMN, AMN1, AMOT, AMOTL1, AMOTL2,
AMPD2, AMT, AMZ2, AMZ2P1, ANAPC1, ANAPC11, ANAPC13, ANAPC16, ANAPC2, ANAPC4, ANAPC5, ANAPC7, ANG, ANGEL1, ANGEL2, ANGPTL1, ANGPTL4, ANGPTL6, ANGPTL8, ANK1, ANKAR, ANKEF1, ANKFY1, ANKH, ANKHD1,
ANKHD1-EIF4EBP3, ANKIB1, ANKLE1, ANKLE2, ANKMY1, ANKMY2, ANKRA2, ANKRD10, ANKRD11, ANKRD12, ANKRD13A, ANKRD13B, ANKRD13C, ANKRD13C-DT, ANKRD13D, ANKRD16, ANKRD17, ANKRD18A, ANKRD18B, ANKRD18DP, ANKRD19P, ANKRD20A11P, ANKRD24, ANKRD26, ANKRD27,
ANKRD28, ANKRD29, ANKRD30BL, ANKRD31, ANKRD33, ANKRD33B, ANKRD34A, ANKRD34B, ANKRD34C, ANKRD35, ANKRD36, ANKRD36B, ANKRD37, ANKRD39, ANKRD40, ANKRD42, ANKRD44, ANKRD46, ANKRD49, ANKRD50, ANKRD52, ANKRD53, ANKRD54, ANKRD6, ANKRD63,
ANKRD65, ANKRD9, ANKS1A, ANKS1B, ANKS3, ANKS6, ANKZF1, ANLN, ANO1, ANO10, ANO2, ANO3, ANO5, ANO6, ANO7, ANO8, ANO9, ANP32A, ANP32B, ANP32E, ANPEP, ANTKMT, ANTXR1, ANTXR2, ANXA11,
ANXA2, ANXA2R, ANXA3, ANXA4, ANXA5, ANXA6, ANXA7, ANXA9, AOC4P, AOX1, AP1AR, AP1B1, AP1G1, AP1G2, AP1M1, AP1M2, AP1S1, AP1S2, AP1S3, AP2A1, AP2A2, AP2B1, AP2M1, AP2S1, AP3B1,
AP3B2, AP3D1, AP3M1, AP3M2, AP3S1, AP3S2, AP4B1, AP4E1, AP4M1, AP4S1, AP5M1, AP5S1, AP5Z1, APAF1, APBA1, APBA2, APBA3, APBB1, APBB2, APBB3, APC, APC2, APCDD1, APEH, APEX1,
APH1A, APH1B, API5, APIP, APLF, APLNR, APLP1, APLP2, APMAP, APOA1, APOA2, APOA5, APOB, APOBEC3B, APOBEC3C, APOBEC3D, APOBEC3F, APOBR, APOC1, APOC1P1, APOC2, APOC3, APOC4, APOC4-APOC2, APOE,
APOL1, APOL2, APOL5, APOLD1, APOM, APOO, APP, APPBP2, APPL1, APPL2, APRT, AQP10, AQP11, AQP3, AQP5, AQP7, AQR, ARAF, ARAP1, ARAP2, ARAP3, ARB2A, ARC, ARCN1, AREL1,
ARF1, ARF3, ARF4, ARF5, ARF6, ARFGAP1, ARFGAP2, ARFGAP3, ARFGEF1, ARFGEF2, ARFGEF3, ARFIP1, ARFRP1, ARHGAP1, ARHGAP10, ARHGAP11A, ARHGAP12, ARHGAP17, ARHGAP18, ARHGAP19, ARHGAP19-SLIT1, ARHGAP21, ARHGAP22, ARHGAP23, ARHGAP24,
ARHGAP26, ARHGAP27, ARHGAP27P1, ARHGAP30, ARHGAP31, ARHGAP33, ARHGAP36, ARHGAP4, ARHGAP40, ARHGAP42, ARHGAP45, ARHGAP5, ARHGAP5-AS1, ARHGAP8, ARHGDIA, ARHGDIG, ARHGEF1, ARHGEF10, ARHGEF10L, ARHGEF11, ARHGEF12, ARHGEF16, ARHGEF17, ARHGEF18, ARHGEF19,
ARHGEF2, ARHGEF25, ARHGEF26, ARHGEF26-AS1, ARHGEF28, ARHGEF3, ARHGEF37, ARHGEF39, ARHGEF40, ARID1A, ARID1B, ARID2, ARID3A, ARID3B, ARID4A, ARID4B, ARID5A, ARIH1, ARIH2, ARIH2OS, ARK2C, ARK2N, ARL1, ARL10, ARL14EP,
ARL15, ARL16, ARL2, ARL2-SNX15, ARL2BP, ARL3, ARL4A, ARL4C, ARL4D, ARL5A, ARL5B, ARL6IP1, ARL6IP4, ARL6IP6, ARL8A, ARL8B, ARMC1, ARMC10, ARMC2, ARMC5, ARMC6, ARMC7, ARMC8, ARMC9, ARMCX3,
ARMCX4, ARMCX6, ARMH1, ARMH3, ARMH4, ARNT, ARNT2, ARPC1A, ARPC1B, ARPC2, ARPC3, ARPC4, ARPC4-TTLL3, ARPC5, ARPC5L, ARPIN, ARPIN-AP3S2, ARPP19, ARRB1, ARRB2, ARRDC1, ARRDC1-AS1, ARRDC2, ARRDC3, ARSA,
ARSB, ARSD, ARSK, ART5, ARTN, ARV1, ARVCF, AS3MT, ASAH1, ASAH2B, ASAP1, ASAP2, ASAP3, ASB1, ASB13, ASB16-AS1, ASB3, ASB6, ASB7, ASB8, ASCC1, ASCC3, ASCL2, ASF1A, ASF1B,
ASGR1, ASGR2, ASH1L, ASH2L, ASIC1, ASIC4, ASL, ASNS, ASNSD1, ASPDH, ASPH, ASPHD1, ASPHD2, ASPM, ASPNAT, ASPRV1, ASPSCR1, ASRGL1, ASS1, ASTL, ASXL1, ASXL2, ASXL3, ATAD1, ATAD2,
ATAD2B, ATAD3A, ATAD3B, ATAD5, ATE1, ATF1, ATF2, ATF4, ATF5, ATF6, ATF6B, ATF7, ATF7IP2, ATG10, ATG101, ATG12, ATG13, ATG14, ATG16L2, ATG2A, ATG2B, ATG3, ATG4A, ATG4B, ATG4C,
ATG4D, ATG5, ATG7, ATG9A, ATIC, ATL1, ATL2, ATL3, ATM, ATMIN, ATN1, ATOH1, ATOH7, ATOH8, ATOSA, ATOSB, ATOX1, ATP10D, ATP11A, ATP11B, ATP12A, ATP13A1, ATP13A2, ATP1A1, ATP1A1-AS1,
ATP1A3, ATP1B1, ATP1B2, ATP1B3, ATP2A1, ATP2A2, ATP2A3, ATP2B2, ATP2B4, ATP2C2, ATP5F1A, ATP5F1C, ATP5F1D, ATP5F1E, ATP5IF1, ATP5MC2, ATP5MC3, ATP5ME, ATP5MF, ATP5MF-PTCD1, ATP5MG, ATP5MJ, ATP5PB, ATP5PD, ATP5PF,
ATP5PO, ATP6AP1, ATP6AP2, ATP6V0A1, ATP6V0A2, ATP6V0B, ATP6V0C, ATP6V0D1, ATP6V0E1, ATP6V0E2, ATP6V1A, ATP6V1B2, ATP6V1C1, ATP6V1C2, ATP6V1D, ATP6V1E1, ATP6V1F, ATP6V1G2, ATP6V1H, ATP7A, ATP7B, ATP8A1, ATP8A2, ATP8B1, ATP8B2,
ATP8B3, ATP9A, ATP9B, ATPAF1, ATPAF2, ATPSCKMT, ATR, ATRAID, ATRIP, ATRN, ATRNL1, ATXN1, ATXN10, ATXN1L, ATXN2, ATXN2L, ATXN3, ATXN7, ATXN7L1, ATXN7L2, ATXN7L3, ATXN7L3B, AUH, AUNIP, AUP1,
AURKA, AURKAIP1, AURKB, AUTS2, AVEN, AVL9, AVP, AVPI1, AVPR2, AXDND1, AXIN1, AXIN2, AXL, AZGP1P1, AZI2, AZIN1, AZIN2, AZU1, B2M, B3GALNT2, B3GALT4, B3GALT5-AS1, B3GALT6, B3GAT2, B3GAT3,
B3GLCT, B3GNT1, B3GNT2, B3GNT3, B3GNT4, B3GNT5, B3GNT7, B3GNT8, B3GNT9, B4GALNT1, B4GALNT3, B4GALNT4, B4GALT1, B4GALT2, B4GALT3, B4GALT4, B4GALT5, B4GALT6, B4GALT7, B9D1, B9D2, BAALC, BAALC-AS2, BABAM2, BACC1,
BACE1, BACE2, BACH2, BAD, BAG1, BAG2, BAG3, BAG4, BAG5, BAHCC1, BAHD1, BAIAP2, BAIAP2L1, BAIAP2L2, BAIAP3, BAK1, BAMBI, BANF1, BANK1, BANP, BAP1, BARD1, BARHL1, BARHL2, BARX1,
BASP1, BASP1-AS1, BATF2, BATF3, BAX, BAZ1A, BAZ1B, BAZ2A, BAZ2B, BBC3, BBIP1, BBLN, BBOF1, BBS1, BBS10, BBS12, BBS4, BBS5, BBS7, BBS9, BBX, BCAM, BCAP29, BCAP31, BCAR3,
BCAS3, BCAS4, BCAT1, BCAT2, BCCIP, BCDIN3D, BCKDHB, BCKDK, BCL10, BCL11A, BCL11B, BCL2, BCL2L1, BCL2L11, BCL2L12, BCL2L13, BCL2L2, BCL2L2-PABPN1, BCL3, BCL6, BCL6B, BCL7A, BCL7B, BCL7C, BCL9,
BCL9L, BCLAF1, BCOR, BCR, BCRP2, BCRP3, BCS1L, BDH1, BDNF-AS, BDP1, BEAN1, BEND3, BEND4, BEND5, BEND6, BEST1, BEST4, BET1, BET1L, BEX3, BEX4, BFAR, BHLHA15, BHLHE40, BHLHE41,
BHMT2, BICC1, BICD1, BICD2, BICDL1, BICDL2, BICRA, BID, BIK, BIN1, BIN3, BIRC2, BIRC5, BIRC6, BIRC7, BIVM, BKGD, BLCAP, BLM, BLMH, BLOC1S1, BLOC1S1-RDH5, BLOC1S2, BLOC1S3, BLOC1S4,
BLOC1S5, BLOC1S5-TXNDC5, BLOC1S6, BLTP2, BLVRA, BLVRB, BMAL1, BMAL2, BMERB1, BMF, BMI1, BMP1, BMP2, BMP2K, BMP6, BMP8A, BMP8B, BMPR1A, BMPR1B, BMPR2, BMS1, BMS1P4, BNC2, BNIP1, BNIP2,
BNIP3, BNIP3L, BOC, BOD1, BOD1L1, BOK, BOK-AS1, BOLA3, BOLA3-DT, BOP1, BORA, BORCS5, BORCS6, BORCS7, BORCS7-ASMT, BORCS8, BORCS8-MEF2B, BPGM, BPHL, BPIFB1, BPIFB2, BPNT1, BPNT2, BPTF, BRAF,
BRAP, BRAT1, BRCA1, BRCA2, BRCC3, BRD1, BRD10, BRD3, BRD3OS, BRD4, BRD7, BRD9, BRF1, BRF2, BRI3, BRI3BP, BRICD5, BRIP1, BRIX1, BRK1, BRME1, BRMS1L, BROX, BRPF1, BRPF3,
BRSK1, BRSK2, BRWD1, BRWD1-AS1, BSCL2, BSDC1, BSG, BSN, BSN-DT, BSPRY, BST2, BTAF1, BTBD1, BTBD10, BTBD17, BTBD19, BTBD2, BTBD3, BTBD6, BTBD7, BTBD8, BTBD9, BTC, BTD, BTF3,
BTF3L4, BTG1, BTG2, BTG3, BTG4, BTK, BTN2A1, BTN2A2, BTN2A3P, BTN3A1, BTRC, BUB1, BUB1B, BUB3, BUD13, BUD31, BYSL, BZW1, BZW2, C10orf71, C10orf88, C10orf95, C11orf21, C11orf24, C11ORF48,
C11orf58, C11orf68, C11orf71, C11orf86, C11orf91, C11orf96, C12orf43, C12orf57, C12orf60, C12orf75, C14orf119, C14orf180, C14orf39, C14orf93, C15orf40, C15orf61, C15orf62, C16orf46, C16orf86, C16orf95, C17orf100, C17orf107, C17orf58, C17orf75, C18ORF21,
C18orf32, C18orf54, C19orf12, C19orf25, C19orf33, C19orf44, C19orf47, C19orf48P, C19orf53, C19orf73, C1D, C1GALT1, C1GALT1C1, C1orf115, C1orf116, C1orf122, C1orf159, C1orf174, C1orf198, C1orf21, C1orf210, C1orf216, C1orf220, C1orf35, C1orf50,
C1orf52, C1orf53, C1orf54, C1orf56, C1orf74, C1QBP, C1QC, C1QL1, C1QL4, C1QTNF1, C1QTNF12, C1QTNF4, C1QTNF6, C1QTNF8, C1RL, C1RL-AS1, C20orf141, C20orf144, C20orf203, C20orf204, C20orf96, C21orf58, C21orf91, C22orf15, C22orf23,
C22orf39, C22orf46P, C2CD2, C2CD2L, C2CD3, C2CD4A, C2CD4C, C2CD4D, C2CD5, C2orf15, C2orf42, C2orf68, C2orf69, C2orf72, C2orf76, C3, C3orf18, C3orf38, C3orf52, C3orf70, C3orf80, C4orf33, C4orf36, C4orf46, C5AR2,
C5orf15, C5orf22, C5orf24, C5orf63, C6orf120, C6orf132, C6orf62, C6orf89, C7orf25, C8G, C8orf33, C8orf44, C8orf44-SGK3, C8orf58, C8orf74, C8orf76, C8orf82, C9orf163, C9orf40, C9orf43, C9orf50, C9orf78, C9orf85, CA11, CA13,
CA2, CA4, CA5A, CA5BP1, CA7, CA8, CAB39, CAB39L, CABIN1, CABLES1, CABLES2, CABP1, CABP2, CABP7, CABYR, CACFD1, CACHD1, CACNA1B, CACNA1C, CACNA1D, CACNA1G, CACNA1H, CACNA2D2, CACNA2D3, CACNB1,
CACNB3, CACNB4, CACNG2, CACNG3, CACNG4, CACTIN, CACTIN-AS1, CACUL1, CACYBP, CAD, CADM1, CADM4, CAGE1, CAHM, CALB1, CALB2, CALCB, CALCOCO1, CALCOCO2, CALHM2, CALM1, CALM2, CALM3, CALML3, CALML4,
CALR, CALR3, CALU, CALY, CAMK1, CAMK1D, CAMK2B, CAMK2D, CAMK2G, CAMK2N1, CAMK2N2, CAMK4, CAMKK1, CAMKK2, CAMKV, CAMLG, CAMSAP1, CAMSAP2, CAMSAP3, CAMTA1, CAMTA2, CAND1, CAND2, CANT1, CANX,
CAP1, CAP2, CAPG, CAPN1, CAPN11, CAPN12, CAPN15, CAPN2, CAPN5, CAPN7, CAPNS1, CAPRIN1, CAPRIN2, CAPS, CAPS2, CAPZA1, CAPZA2, CAPZB, CARD10, CARD11, CARD19, CARD9, CARF, CARHSP1, CARINH,
CARM1, CARMIL1, CARMIL2, CARMIL3, CARNMT1, CARNS1, CARS1, CARS2, CARTPT, CASC2, CASC3, CASD1, CASK, CASKIN1, CASKIN2, CASP2, CASP3, CASP6, CASP7, CASP8AP2, CASP9, CASS4, CAST, CASTOR1, CASTOR2,
CASTOR3P, CASZ1, CAT, CATSPER2P1, CATSPER4, CATSPERD, CATSPERG, CAV1, CAV2, CAVIN1, CBARP, CBFA2T2, CBFA2T3, CBFB, CBL, CBLB, CBLC, CBLIF, CBLL1, CBLN1, CBLN3, CBS, CBX1, CBX2, CBX3,
CBX3P2, CBX4, CBX5, CBX6, CBX7, CBX8, CBY1, CBY3, CC2D1A, CC2D1B, CC2D2B, CCAR1, CCAR2, CCBE1, CCDC102A, CCDC102B, CCDC106, CCDC107, CCDC110, CCDC112, CCDC116, CCDC117, CCDC12, CCDC120, CCDC121,
CCDC122, CCDC124, CCDC126, CCDC127, CCDC134, CCDC136, CCDC137, CCDC138, CCDC14, CCDC142, CCDC146, CCDC148, CCDC15, CCDC150, CCDC154, CCDC159, CCDC163, CCDC167, CCDC169, CCDC169-SOHLH2, CCDC17, CCDC170, CCDC171, CCDC174, CCDC175,
CCDC178, CCDC18, CCDC180, CCDC184, CCDC186, CCDC22, CCDC24, CCDC25, CCDC28A, CCDC28B, CCDC3, CCDC32, CCDC34, CCDC38, CCDC40, CCDC42, CCDC43, CCDC47, CCDC50, CCDC57, CCDC59, CCDC6, CCDC60, CCDC61, CCDC62,
CCDC63, CCDC66, CCDC68, CCDC69, CCDC7, CCDC71, CCDC71L, CCDC77, CCDC78, CCDC8, CCDC82, CCDC83, CCDC85A, CCDC85B, CCDC85C, CCDC86, CCDC87, CCDC88A, CCDC88B, CCDC88C, CCDC9, CCDC90B, CCDC92, CCDC93, CCDC97,
CCDC9B, CCK, CCKBR, CCL20, CCL24, CCM2, CCN1, CCN2, CCNA1, CCNA2, CCNB1, CCNB2, CCNC, CCND1, CCND2, CCND3, CCNDBP1, CCNE1, CCNE2, CCNF, CCNG1, CCNG2, CCNH, CCNI, CCNJ,
CCNJL, CCNK, CCNL1, CCNL2, CCNO, CCNQ, CCNT1, CCNT2, CCNYL1, CCP110, CCPG1, CCR10, CCR7, CCRL2, CCS, CCSAP, CCSER2, CCT2, CCT4, CCT5, CCT6A, CCT6A2P, CCT6A3P, CCT7, CCT8,
CCZ1B, CD109, CD151, CD160, CD164, CD164L2, CD19, CD24, CD248, CD274, CD276, CD2AP, CD2BP2, CD300LG, CD302, CD320, CD33, CD37, CD38, CD3D, CD3G, CD40, CD44, CD46, CD47,
CD52, CD55, CD58, CD59, CD63, CD68, CD7, CD70, CD74, CD79A, CD79B, CD81, CD82, CD83, CD8A, CD9, CD93, CD99L2, CD99P1, CDADC1, CDAN1, CDC14A, CDC14B, CDC16, CDC20,
CDC20B, CDC25A, CDC25B, CDC25C, CDC26, CDC27, CDC34, CDC37, CDC37L1, CDC40, CDC42, CDC42BPA, CDC42BPB, CDC42BPG, CDC42EP1, CDC42EP2, CDC42EP3, CDC42EP4, CDC42EP5, CDC42SE1, CDC42SE2, CDC45, CDC5L, CDC7, CDC73,
CDCA2, CDCA3, CDCA4, CDCA5, CDCA7, CDCA7L, CDCA8, CDCP1, CDH1, CDH15, CDH2, CDH23, CDH24, CDH3, CDH5, CDH6, CDHR1, CDHR2, CDHR5, CDIN1, CDIP1, CDIPT, CDK1, CDK10, CDK12,
CDK13, CDK16, CDK17, CDK18, CDK19, CDK2, CDK2AP1, CDK2AP2, CDK3, CDK4, CDK5, CDK5R1, CDK5R2, CDK5RAP1, CDK5RAP2, CDK5RAP3, CDK6, CDK8, CDK9, CDKL1, CDKL3, CDKL5, CDKN1A, CDKN1B, CDKN1C,
CDKN2A, CDKN2AIP, CDKN2B, CDKN2B-AS1, CDKN2C, CDKN2D, CDKN3, CDNF, CDON, CDPF1, CDR2, CDR2L, CDRT15P3, CDS1, CDS2, CDT1, CDV3, CDX1, CDYL2, CEACAM1, CEACAM18, CEACAM5, CEBPA, CEBPB, CEBPD,
CEBPE, CEBPG, CEBPZ, CECR7, CEL, CELA1, CELF1, CELF3, CELF5, CELF6, CELSR1, CELSR2, CELSR3, CEMIP, CEMP1, CENATAC, CEND1, CENPA, CENPB, CENPBD1P, CENPC, CENPE, CENPF, CENPL, CENPM,
CENPN, CENPO, CENPQ, CENPS, CENPS-CORT, CENPT, CENPU, CENPV, CEP104, CEP112, CEP120, CEP131, CEP135, CEP152, CEP162, CEP164, CEP170, CEP170B, CEP19, CEP192, CEP250, CEP295, CEP350, CEP41, CEP43,
CEP44, CEP57, CEP57L1, CEP63, CEP68, CEP70, CEP72, CEP76, CEP78, CEP83, CEP85, CEP89, CEP95, CEP97, CEPT1, CERCAM, CERK, CERKL, CERS1, CERS2, CERS4, CERS5, CERS6, CERT1, CES2,
CETN1, CETN2, CETN3, CETN4P, CETP, CFAP119, CFAP144, CFAP184, CFAP20, CFAP206, CFAP210, CFAP221, CFAP263, CFAP276, CFAP298, CFAP299, CFAP410, CFAP418, CFAP43, CFAP45, CFAP52, CFAP57, CFAP69, CFAP73, CFAP74,
CFAP77, CFAP90, CFAP91, CFAP96, CFAP97, CFAP97D1, CFD, CFDP1, CFL1, CFL1P1, CFL2, CFLAR, CFP, CGB1, CGB7, CGGBP1, CGN, CGNL1, CGRRF1, CHAC1, CHAC2, CHAF1A, CHAF1B, CHAMP1, CHAT,
CHCHD1, CHCHD10, CHCHD2, CHCHD3, CHCHD4, CHCHD5, CHCHD6, CHCHD7, CHCT1, CHD1, CHD1L, CHD2, CHD3, CHD4, CHD5, CHD6, CHD7, CHD8, CHD9, CHDH, CHEK1, CHEK2, CHERP, CHFR, CHGA,
CHGB, CHIC2, CHKA, CHKB, CHKB-CPT1B, CHLSN, CHM, CHMP1A, CHMP1B, CHMP2A, CHMP2B, CHMP3, CHMP4A, CHMP4B, CHMP4C, CHMP5, CHMP6, CHN1, CHN2, CHORDC1, CHP1, CHP2, CHPF, CHPF2, CHPT1,
CHRAC1, CHRD, CHRDL2, CHRM1, CHRM4, CHRNA3, CHRNA4, CHRNA5, CHRNB1, CHRNB2, CHRNB4, CHRND, CHRNE, CHST1, CHST10, CHST11, CHST12, CHST13, CHST14, CHST15, CHST2, CHST3, CHST6, CHSY1, CHSY3,
CHTF18, CHTF8, CHTOP, CHUK, CIAO1, CIAO2A, CIAO2B, CIAO3, CIAPIN1, CIB1, CIB2, CIBAR1, CIBAR1-DT, CIBAR2, CIC, CIDEC, CIDECP1, CILK1, CILP, CILP2, CIMAP1A, CIMAP1B, CIMAP1C, CIMIP2A, CIMIP2C,
CIMIP5, CIMIP6, CINP, CIP2A, CIPC, CIRBP, CIRBP-AS1, CIRSR, CISD1, CISD2, CISD3, CISH, CIT, CITED1, CITED2, CITED4, CIZ1, CKAP2, CKAP2L, CKAP4, CKAP5, CKB, CKLF, CKLF-CMTM1, CKM,
CKMT2, CKS1B, CKS2, CLASP1, CLASP2, CLASRP, CLBA1, CLCA1, CLCC1, CLCF1, CLCN2, CLCN3, CLCN4, CLCN5, CLCN6, CLCN7, CLCNKB, CLDN1, CLDN11, CLDN12, CLDN15, CLDN16, CLDN19, CLDN23, CLDN3,
CLDN4, CLDN5, CLDN6, CLDN7, CLDN9, CLDND1, CLDND2, CLEC11A, CLEC16A, CLEC4GP1, CLGN, CLHC1, CLIC3, CLIC4, CLIC6, CLINT1, CLIP1, CLIP2, CLIP4, CLK1, CLK2, CLK4, CLMB, CLMN, CLN3,
CLN5, CLN6, CLN8, CLNS1A, CLOCK, CLP1, CLPB, CLPP, CLPSL2, CLPTM1, CLPTM1L, CLPX, CLSPN, CLSTN1, CLSTN3, CLTA, CLTB, CLTC, CLTCL1, CLU, CLUH, CLUHP3, CLYBL, CMAS, CMBL,
CMC1, CMC2, CMC4, CMIP, CMKLR1, CMPK1, CMPK2, CMTM3, CMTM4, CMTM6, CMTM7, CMTM8, CMTR1, CMTR2, CNBP, CNDP2, CNEP1R1, CNGA3, CNIH1, CNIH2, CNIH3, CNIH4, CNKSR1, CNKSR2, CNKSR3,
CNMD, CNN1, CNN2, CNN3, CNNM2, CNNM3, CNNM4, CNOT1, CNOT10, CNOT11, CNOT2, CNOT3, CNOT4, CNOT6, CNOT6L, CNOT7, CNOT8, CNOT9, CNP, CNPPD1, CNPY2, CNPY3, CNPY4, CNRIP1, CNST,
CNTFR, CNTLN, CNTN1, CNTN5, CNTNAP1, CNTNAP2, CNTROB, COA1, COA4, COA5, COA6, COA7, COA8, COASY, COBL, COBLL1, COCH, COG1, COG2, COG3, COG4, COG5, COG6, COG7, COG8,
COIL, COL12A1, COL13A1, COL14A1, COL15A1, COL16A1, COL18A1, COL18A1-AS1, COL19A1, COL1A1, COL20A1, COL22A1, COL23A1, COL25A1, COL26A1, COL27A1, COL2A1, COL4A1, COL4A2, COL4A3, COL4A4, COL4A5, COL4A6, COL5A1, COL5A3,
COL6A1, COL6A2, COL6A4P1, COL6A5, COL7A1, COL8A2, COL9A2, COL9A3, COLCA1, COLEC11, COLGALT1, COLGALT2, COMMD10, COMMD2, COMMD3, COMMD3-BMI1, COMMD4, COMMD5, COMMD6, COMMD7, COMMD8, COMP, COMT, COMTD1, COP1,
COPA, COPB1, COPB2, COPE, COPG1, COPG2, COPRS, COPS3, COPS4, COPS5, COPS6, COPS7A, COPS7B, COPS8, COPZ1, COQ10A, COQ10B, COQ2, COQ3, COQ4, COQ5, COQ6, COQ7, COQ8A, COQ8B,
COQ9, CORIN, CORO1A, CORO1B, CORO1C, CORO2A, CORO2B, CORO6, CORO7, CORO7-PAM16, COTL1, COX11, COX14, COX15, COX17, COX18, COX19, COX20, COX4I1, COX4I2, COX5A, COX5B, COX6A1, COX6B2, COX6C,
COX7A1, COX7A2L, COX8A, COXFA4, COXFA4L2, COXFA4L3, CPA1, CPAMD8, CPAP, CPD, CPE, CPEB1, CPEB2, CPEB3, CPEB4, CPLANE1, CPLANE2, CPLX1, CPLX2, CPLX3, CPN2, CPNE1, CPNE2, CPNE5, CPNE7,
CPNE8, CPNE9, CPOX, CPPED1, CPQ, CPSF1, CPSF2, CPSF3, CPSF4, CPSF4L, CPSF6, CPSF7, CPT1A, CPT1C, CPT2, CPTP, CPZ, CR1, CR1L, CR2, CRABP2, CRACDL, CRACR2A, CRACR2B, CRADD,
CRAMP1, CRAT, CRB2, CRB3, CRBN, CRCP, CREB1, CREB3, CREB3L1, CREB3L2, CREB3L3, CREB3L4, CREBBP, CREBL2, CREBRF, CREBZF, CREG1, CREG2, CRELD1, CRELD2, CREM, CRH, CRIM1, CRIP1, CRIP2,
CRIP3, CRIPT, CRISPLD1, CRISPLD2, CRK, CRKL, CRLF1, CRLF3, CRLS1, CRMA, CRNDE, CROCC, CROCCP2, CROT, CRPPA, CRTAP, CRTC1, CRTC2, CRTC3, CRY1, CRY2, CRYAB, CRYBA2, CRYBB1, CRYBB2P1,
CRYBG1, CRYBG2, CRYGN, CRYL1, CRYM, CRYZ, CRYZL1, CS, CSAD, CSDC2, CSDE1, CSE1L, CSF1, CSF3, CSF3R, CSGALNACT2, CSHL1, CSK, CSKMT, CSNK1A1, CSNK1D, CSNK1E, CSNK1G1, CSNK1G2, CSNK1G2-AS1,
CSNK1G3, CSNK2A1, CSNK2A2, CSPG4, CSPG5, CSPP1, CSRNP1, CSRNP2, CSRP1, CSRP2, CST3, CST6, CSTB, CSTF1, CSTF2, CSTF3, CSTPP1, CT55, CT62, CTBP1, CTBP1-DT, CTBP2, CTBS, CTC1, CTCF,
CTCFL, CTDNEP1, CTDP1, CTDSP1, CTDSP2, CTDSPL, CTDSPL2, CTF1, CTH, CTHRC1, CTIF, CTNNA1, CTNNA2, CTNNAL1, CTNNB1, CTNNBIP1, CTNNBL1, CTNS, CTPS1, CTPS2, CTR9, CTSA, CTSB, CTSC, CTSD,
CTSF, CTSH, CTSL, CTSO, CTSV, CTSZ, CTTN, CTTNBP2, CTTNBP2NL, CTU1, CTU2, CTXN1, CUEDC2, CUL1, CUL2, CUL3, CUL4A, CUL5, CUL7, CUL9, CUTA, CUTC, CUX1, CUX2, CWC15,
CWC22, CWC25, CWC27, CX3CL1, CXADR, CXCL1, CXCL12, CXCL16, CXCL17, CXCL2, CXCL3, CXCR4, CXCR5, CXorf38, CXorf58, CXXC1, CXXC4, CXXC5, CYB561, CYB561A3, CYB561D1, CYB5A, CYB5B, CYB5D1, CYB5D2,
CYB5R1, CYB5R2, CYB5R3, CYB5R4, CYB5R5, CYBA, CYBC1, CYBRD1, CYC1, CYCS, CYFIP1, CYFIP2, CYGB, CYLD, CYP1A1, CYP1B1, CYP20A1, CYP26A1, CYP26B1, CYP27A1, CYP27B1, CYP2D6, CYP2R1, CYP2S1, CYP2U1,
CYP2W1, CYP3A5, CYP46A1, CYP4F11, CYP4F12, CYP4F22, CYP4V2, CYP51A1, CYP7B1, CYREN, CYRIA, CYRIB, CYS1, CYSRT1, CYSTM1, CYTH1, CYTH2, CYTH3, CYTH4, CYTOR, CZIB, D2HGDH, DAAM1, DAAM2, DAB2,
DACH1, DACT1, DACT2, DACT3, DAD1, DAG1, DAGLA, DAGLB, DALRD3, DANCR, DAND5, DAP, DAP3, DAPK1, DAPK2, DAPK3, DARS1, DARS2, DAZAP1, DAZAP2, DBF4, DBF4B, DBI, DBIL5P, DBN1,
DBNDD1, DBNDD2, DBNL, DBP, DBT, DBX2, DCAF10, DCAF11, DCAF12, DCAF13, DCAF15, DCAF16, DCAF17, DCAF4, DCAF5, DCAF6, DCAF7, DCAF8, DCAKD, DCBLD1, DCBLD2, DCHS1, DCHS2, DCK, DCLK2,
DCLRE1A, DCLRE1B, DCLRE1C, DCP1A, DCP1B, DCP2, DCPH1, DCPS, DCTD, DCTN1, DCTN2, DCTN5, DCTN6, DCTPP1, DCUN1D1, DCUN1D2, DCUN1D3, DCUN1D4, DCUN1D5, DCXR, DDA1, DDAH1, DDAH2, DDB1, DDB2,
DDHD1, DDHD2, DDI2, DDIAS, DDIT3, DDIT4, DDIT4L, DDN, DDOST, DDX1, DDX10, DDX11, DDX11L1, DDX11L2, DDX11L9, DDX17, DDX19A, DDX19B, DDX20, DDX21, DDX23, DDX28, DDX31, DDX39A, DDX39B,
DDX3X, DDX41, DDX42, DDX46, DDX47, DDX49, DDX5, DDX50, DDX51, DDX54, DDX55, DDX56, DDX59, DDX6, DDX60, DEAF1, DECR1, DECR2, DEDD, DEDD2, DEF6, DEF8, DEGS1, DEGS2, DEK,
DELE1, DENND10, DENND10P1, DENND11, DENND1A, DENND1B, DENND1C, DENND2B, DENND2C, DENND3, DENND4A, DENND4B, DENND5A, DENND5B, DENND6A, DENND6B, DENR, DEPDC1, DEPDC1B, DEPDC4, DEPDC5, DEPDC7, DEPP1, DEPTOR, DERA,
DERL1, DERL2, DES, DESI1, DESI2, DET1, DEUP1, DEXI, DFFA, DFFB, DGAT1, DGAT2, DGCR2, DGCR5, DGCR6, DGCR6L, DGCR8, DGKA, DGKD, DGKE, DGKG, DGKH, DGKQ, DGKZ, DGLUCY
